# Microphthalmia syndromic 4

Organism: Homo sapiens
Source: Enrichr library Rare Diseases GeneRIF Gene Lists
Set type: genes associated with a disease
Resource: https://www.ncbi.nlm.nih.gov/gene/about-generif

Genes (14):
- BCOR (BCL6 corepressor)
- HCCS (holocytochrome c synthase)
- MFRP (membrane frizzled-related protein)
- NAA10 (N-alpha-acetyltransferase 10, NatA catalytic subunit)
- NDP (norrin cystine knot growth factor NDP)
- NDUFB11 (NADH:ubiquinone oxidoreductase subunit B11)
- OTX2 (orthodenticle homeobox 2)
- PAX6 (paired box 6)
- PORCN (porcupine O-acyltransferase)
- SKI (SKI proto-oncogene)
- SOX2 (SRY-box transcription factor 2)
- STRA6 (signaling receptor and transporter of retinol STRA6)
- TSPEAR (thrombospondin type laminin G domain and EAR repeats)
- WNT10A (Wnt family member 10A)
